# regionalization

Organism: Mus musculus
Source: miEAA, miRPathDB GO Biological process mature

microRNAs (5):
- mmu-miR-133b-3p
- mmu-miR-133a-3p
- mmu-miR-291b-5p
- mmu-miR-503-5p
- mmu-miR-291a-5p
